Organism: Homo sapiens
Source: Harmonizome dataset HMDB Metabolites of Enzymes
Set type: metabolite
Association: protein-metabolite associations by manual literature curation
Measurement: association by literature curation

Genes (34):
- APOE (apolipoprotein E)
- DGAT1 (diacylglycerol O-acyltransferase 1)
- PNPLA3 (patatin like domain 3, 1-acylglycerol-3-phosphate O-acyltransferase)
- PNLIP (pancreatic lipase)
- MOGAT1 (monoacylglycerol O-acyltransferase 1)
- CETP (cholesteryl ester transfer protein)
- MOGAT2 (monoacylglycerol O-acyltransferase 2)
- APOA5 (apolipoprotein A5)
- MOGAT3 (monoacylglycerol O-acyltransferase 3)
- CD36 (CD36 molecule (CD36 blood group))
- CES1 (carboxylesterase 1)
- LIPG (lipase G, endothelial type)
- MTTP (microsomal triglyceride transfer protein)
- APOA4 (apolipoprotein A4)
- APOC3 (apolipoprotein C3)
- APOB (apolipoprotein B)
- PLB1 (phospholipase B1)
- CPT1A (carnitine palmitoyltransferase 1A)
- PNLIPRP2 (pancreatic lipase related protein 2 (gene/pseudogene))
- LIPC (lipase C, hepatic type)
- MGLL (monoglyceride lipase)
- LIPA (lipase A, lysosomal acid type)
- CPT2 (carnitine palmitoyltransferase 2)
- CEL (carboxyl ester lipase)
- LIPE (lipase E, hormone sensitive type)
- PNLIPRP1 (pancreatic lipase related protein 1)
- LIPF (lipase F, gastric type)
- DGAT2 (diacylglycerol O-acyltransferase 2)
- PNPLA4 (patatin like domain 4, phospholipase and triacylglycerol lipase)
- APOA1 (apolipoprotein A1)
- P4HB (prolyl 4-hydroxylase subunit beta)
- LPL (lipoprotein lipase)
- SLC27A1 (solute carrier family 27 member 1)
- CPT1B (carnitine palmitoyltransferase 1B)

Set: TG(20:0/18:3(9Z,12Z,15Z)/18:3(9Z,12Z,15Z))
Link: http://www.hmdb.ca/metabolites/HMDB46094
